# Fine-Lubinsky Syndrome

Organism: Rattus norvegicus
Source: Rat Genome Database disease ontology annotations
Evidence codes: ISO sequence orthology

Genes annotated directly (3):
- Por (cytochrome p450 oxidoreductase): ISO from ClinVar PMID:22162478
- Slc39a13 (solute carrier family 39 member 13): ISO from ClinVar PMID:25741868
- Hdlbp (high density lipoprotein binding protein): ISO from ClinVar PMID:25741868

Identifier: DOID:9000793
Synonyms: Brachycephaly, deafness, cataract and mental retardation; Brachycephaly, deafness, cataract, microstomia, and impaired intellectual development; Brachycephaly, deafness, cataract, microstomia, and mental retardation
Parent terms: is a intellectual disability; is a syndrome; is a craniosynostosis; is a cataract; is a Multiple Abnormalities; is a Deafness
